Organism: Homo sapiens
Source: DisGeNET, all sources
Class: Finding

Score 0.1 to 0.3 (25):
ARSB COL2A1 COMP FBN1 FN1 GALNS GLB1 IHH KCNJ8 LMNA LTBP3 MATN3 NPR2 PCYT1A SRP54 ABCC9 ZMPSTE24 POP1 SLC35D1 SMARCAL1 SBDS GNPTAB UBE3B B3GALT6 DNAJC21

Disease: Ovoid vertebral bodies
UMLS: C1855665
